Organism: Caenorhabditis elegans
Source: Alliance of Genome Resources curated wild-type expression

Genes expressed here (32):
- ace-2 (Carboxylic ester hydrolase): (Nematoda Life Stage, in situ reporter) PMID:26705699
- acr-2 (Acetylcholine receptor subunit beta-type acr-2): (Nematoda Life Stage, in situ reporter) PMID:33378642
- bnc-1 (Basonuclin zinc finger protein homolog): (larva Ce, expression assay) PMID:28677525; (adult Ce, expression assay) PMID:28677525
- ceh-100 (Homeobox domain-containing protein): (L4 larva Ce, expression assay) PMID:32814896
- ceh-13 (Homeobox protein ceh-13): (L4 larva Ce, in situ reporter) PMID:32814896
- ceh-18 (Homeobox protein ceh-18;POU domain protein): (L4 larva Ce, in situ reporter) PMID:32814896
- ceh-20 (Homeobox protein ceh-20): (L4 larva Ce, expression assay) PMID:32814896
- ceh-21 (Homeobox protein ceh-21): (L4 larva Ce, in situ reporter) PMID:32814896
- ceh-30 (Homeobox protein ceh-30): (L4 larva Ce, in situ reporter) PMID:32814896
- ceh-38 (Homeobox protein ceh-38;One cut domain family member): (L4 larva Ce, in situ reporter) PMID:32814896
- ceh-39 (Homeobox protein ceh-39): (L4 larva Ce, in situ reporter) PMID:32814896
- ceh-41 (Homeobox domain-containing protein): (L4 larva Ce, in situ reporter) PMID:32814896
- ceh-44 (Homeobox protein cut-like ceh-44): (L4 larva Ce, expression assay) PMID:32814896
- ceh-48 (One cut domain family member): (L4 larva Ce, in situ reporter) PMID:32814896
- ceh-58 (Homeobox domain-containing protein): (L4 larva Ce, expression assay) PMID:32814896
- ceh-74 (Homeobox domain-containing protein): (L4 larva Ce, in situ reporter) PMID:32814896
- ceh-82 (Homeobox domain-containing protein): (L4 larva Ce, in situ reporter) PMID:32814896
- ceh-88 (Homeobox domain-containing protein): (L4 larva Ce, in situ reporter) PMID:32814896
- ceh-89 (Homeodomain-only protein): (L4 larva Ce, expression assay) PMID:32814896
- cfi-1 (AT-rich interactive domain-containing protein cfi-1): (adult Ce, in situ reporter) PMID:28677525; (larva Ce, in situ reporter) PMID:28677525
- cho-1 (High-affinity choline transporter 1): (Nematoda Life Stage, in situ reporter) PMID:26705699
- del-1 (Amiloride-sensitive sodium channel subunit alpha;Degenerin del-1): (L3 larva Ce, in situ reporter) PMID:28677525; (L4 larva Ce, in situ reporter) PMID:28677525; 2 more
- exc-7 (RRM domain-containing protein): (newly molted young adult hermaphrodite Ce, expression assay) PMID:32550450
- lin-39 (Homeobox protein lin-39): (L4 larva Ce, in situ reporter) PMID:32814896; (Nematoda Life Stage, in situ reporter) PMID:35226663; 1 more
- lin-41 (Protein lin-41): (Nematoda Life Stage, expression assay) PMID:35622497
- mab-5 (Homeobox protein mab-5): (L4 larva Ce, in situ reporter) PMID:32814896
- nsy-7 (Transcription factor nsy-7): (L4 larva Ce, in situ reporter) PMID:32814896
- unc-17 (Vesicular acetylcholine transporter unc-17): (Nematoda Life Stage, in situ reporter) PMID:26705699
- unc-3 (Transcription factor unc-3): (Nematoda Life Stage, expression assay) PMID:31902393
- unc-4 (Homeobox protein unc-4): (L4 larva Ce, expression assay) PMID:32814896
- unc-62 (Homeobox protein unc-62): (L4 larva Ce, in situ reporter) PMID:32814896
- zfh-2 (Zinc Finger and Homeobox;Zinc finger homeobox protein 4;Zinc finger protein): (L4 larva Ce, expression assay) PMID:32814896

Structure: VA3
Ventral cord motor neuron, innervates ventral body muscles
Identifier: WBbt:0004868
Parent terms: is a ventral cord neuron; is a VA neuron
